Organism: Homo sapiens
Source: Harmonizome
Protein-protein interactions from low-throughput or high-throughput studies aggregated by Pathway Commons from the following databases: Reactome, NCI Pathways, PhosphoSite, HumanCyc, HPRD, PANTHER, DIP, BioGRID, IntAct, BIND, Transfac, MiRTarBase, Drugbank, Recon X, Comparative Toxicogenomics Database, and KEGG

TRIP13 (LRRC61; leucine rich repeat containing 61.  (NCBI Entrez Gene Database, 65999))
POT1, UBC (CPPED1; calcineurin-like phosphoesterase domain containing 1.  (NCBI Entrez Gene Database, 55313))
HNF4A, MAX, MYC, TAF1, UBC (GLT8D1; glycosyltransferase 8 domain containing 1. This gene encodes a member of the glycosyltransferase family. The specific function of this protein has not been determined. Alternative splicing results in multiple transcript variants of this gene [provided by RefSeq, May 2013] (NCBI Entrez Gene Database, 55830))
NRF1 (TMEM145; transmembrane protein 145.  (NCBI Entrez Gene Database, 284339))
UBC, ZDHHC17 (TMEM186; transmembrane protein 186. This gene encodes a potential transmembrane protein. [provided by RefSeq, Dec 2012] (NCBI Entrez Gene Database, 25880))
NRF1 (PQLC2; PQ loop repeat containing 2.  (NCBI Entrez Gene Database, 54896))
TCF3 (FERD3L; Fer3-like bHLH transcription factor.  (NCBI Entrez Gene Database, 222894))
CYTH3 (FRMD4B; FERM domain containing 4B. This gene encodes a GRP1-binding protein which contains a FERM protein interaction domain as well as two coiled coil domains. This protein may play a role as a scaffolding protein. [provided by RefSeq, Mar 2014] (NCBI Entrez Gene Database, 23150))
UBC (GTSF1; gametocyte specific factor 1.  (NCBI Entrez Gene Database, 121355))
CREB3 (TMEM234; transmembrane protein 234.  (NCBI Entrez Gene Database, 56063))
BAG3, CALCOCO2, OPTN, SFN, STAM2 (FAM189A2; family with sequence similarity 189, member A2.  (NCBI Entrez Gene Database, 9413))
UBC (PLCXD2; phosphatidylinositol-specific phospholipase C, X domain containing 2.  (NCBI Entrez Gene Database, 257068))
TYMS, UBC, VAT1 (ZFYVE21; zinc finger, FYVE domain containing 21.  (NCBI Entrez Gene Database, 79038))
GRB2 (SPRYD4; SPRY domain containing 4.  (NCBI Entrez Gene Database, 283377))
TRAF6 (DUPD1; dual specificity phosphatase and pro isomerase domain containing 1.  (NCBI Entrez Gene Database, 338599))
UBC (MFAP3L; microfibrillar-associated protein 3-like.  (NCBI Entrez Gene Database, 9848))
UBC (ZNF93; zinc finger protein 93.  (NCBI Entrez Gene Database, 81931))
DTNB, KDM1A, NRF1 (TSACC; TSSK6 activating co-chaperone.  (NCBI Entrez Gene Database, 128229))
HNF4A (TTC22; tetratricopeptide repeat domain 22. This gene encodes a protein with seven tetratricopeptide (TPR) repeats. Tetratricopeptide repeat containing motifs are found in a variety of proteins and may mediate protein-protein interactions and chaperone activity. Alternatively spliced transcript variants have been found for this gene. [provided by RefSeq, Jun 2011] (NCBI Entrez Gene Database, 55001))
PRKN, SUZ12, UBC (GSDMA; gasdermin A.  (NCBI Entrez Gene Database, 284110))
APP, IKBKG, TOLLIP (ODAM; odontogenic, ameloblast asssociated.  (NCBI Entrez Gene Database, 54959))
APP, BMI1, RBPMS (FOXS1; forkhead box S1. The forkhead family of transcription factors belongs to the winged helix class of DNA-binding proteins. The protein encoded by this intronless gene contains a forkhead domain and is found predominantly in aorta and kidney. The function of the encoded protein is unknown. [provided by RefSeq, Jul 2008] (NCBI Entrez Gene Database, 2307))
PIP5K1A, PIP5K1B, PIP5K1C (PIP5KL1; phosphatidylinositol-4-phosphate 5-kinase-like 1. PIP5KL1 is a phosphoinositide kinase-like protein that lacks intrinsic lipid kinase activity but associates with type I PIPKs (see PIP5K1A; MIM 603275) and may play a role in localization of PIPK activity (Chang et al., 2004 [PubMed 14701839]).[supplied by OMIM, Jun 2009] (NCBI Entrez Gene Database, 138429))
UBC (ABHD2; abhydrolase domain containing 2. This gene encodes a protein containing an alpha/beta hydrolase fold, which is a catalytic domain found in a very wide range of enzymes. The function of this protein has not been determined. Alternative splicing of this gene results in two transcript variants encoding the same protein. [provided by RefSeq, Jul 2008] (NCBI Entrez Gene Database, 11057))
UBC (ZNF678; zinc finger protein 678.  (NCBI Entrez Gene Database, 339500))
CUL3, UBC (DPH7; diphthamide biosynthesis 7. WDR85 is a WD repeat-containing protein that plays a role in the first step of diphthamide biosynthesis (Carette et al., 2009 [PubMed 19965467]).[supplied by OMIM, Feb 2010] (NCBI Entrez Gene Database, 92715))
AMPH, ITSN1, ONECUT1, PHB1, REPS1 (SGIP1; SH3-domain GRB2-like (endophilin) interacting protein 1. SGIP1 functions as an endocytic protein that affects signaling by receptors in neuronal systems involved in energy homeostasis via its interaction with endophilins (see SH3GL3; MIM 603362) (Trevaskis et al., 2005 [PubMed 15919751] and Uezu et al., 2007 [PubMed 17626015]).[supplied by OMIM, Mar 2008] (NCBI Entrez Gene Database, 84251))
ELAVL1 (TMEM56; transmembrane protein 56.  (NCBI Entrez Gene Database, 148534))
EGFR (MGARP; mitochondria-localized glutamic acid-rich protein.  (NCBI Entrez Gene Database, 84709))
SGK1 (PPIAL4D; peptidylprolyl isomerase A (cyclophilin A)-like 4D.  (NCBI Entrez Gene Database, 645142))

Collection: Pathway Commons Protein-Protein Interactions
